Organism: Mus musculus
Source: miEAA, GO Annotations indirect mature

microRNAs (4):
- mmu-miR-7b-5p
- mmu-miR-19a-3p
- mmu-miR-183-5p
- mmu-miR-30e-5p

microRNA set: trachea cartilage morphogenesis (GO:0060535)
